Organism: Homo sapiens
Source: Enrichr library lncHUB lncRNA Co-Expression
Set type: genes whose expression correlates most with the named gene across public RNA-seq samples
Resource: https://amp.pharm.mssm.edu/lnchub/

Genes (100):
- ABHD18 (abhydrolase domain containing 18)
- ADGRE2 (adhesion G protein-coupled receptor E2)
- AGAP5 (ArfGAP with GTPase domain, ankyrin repeat and PH domain 5)
- AGO4 (argonaute RISC component 4)
- APAF1 (apoptotic peptidase activating factor 1)
- ARL17A (ARF like GTPase 17A)
- ARL17B (ARF like GTPase 17B)
- ARRDC5 (arrestin domain containing 5)
- ATAD5 (ATPase family AAA domain containing 5)
- ATG16L2 (autophagy related 16 like 2)
- ATP8B4 (ATPase phospholipid transporting 8B4 (putative))
- BIN2 (bridging integrator 2)
- BTBD18 (BTB domain containing 18)
- C11orf21 (chromosome 11 open reading frame 21)
- CASP2 (caspase 2)
- CCDC200 (coiled-coil domain containing 200)
- CCNL1 (cyclin L1)
- CD33 (CD33 molecule)
- CNTRL (centriolin)
- CSF3R (colony stimulating factor 3 receptor)
- DCLRE1C (DNA cross-link repair 1C)
- DENND4B (DENN domain containing 4B)
- DNAH1 (dynein axonemal heavy chain 1)
- DNHD1 (dynein heavy chain domain 1)
- EBLN2 (endogenous Bornavirus like nucleoprotein 2)
- FAM186B (family with sequence similarity 186 member B)
- FNBP4 (formin binding protein 4)
- GAB3 (GRB2 associated binding protein 3)
- GAPT (GRB2 binding adaptor protein, transmembrane)
- GNL3L (G protein nucleolar 3 like)
- HELB (DNA helicase B)
- HSH2D (hematopoietic SH2 domain containing)
- INPP5D (inositol polyphosphate-5-phosphatase D)
- IRAK3 (interleukin 1 receptor associated kinase 3)
- KMT2D (lysine methyltransferase 2D)
- LINGO3 (leucine rich repeat and Ig domain containing 3)
- LRRC37A (leucine rich repeat containing 37A)
- LRRC37A2 (leucine rich repeat containing 37 member A2)
- MACROH2A1 (macroH2A.1 histone)
- MAVS (mitochondrial antiviral signaling protein)
- MIS18BP1 (MIS18 binding protein 1)
- MPHOSPH9 (M-phase phosphoprotein 9)
- MSH5 (mutS homolog 5)
- MYO1F (myosin IF)
- NAIP (NLR family apoptosis inhibitory protein)
- NBEAL2 (neurobeachin like 2)
- NCKAP1L (NCK associated protein 1 like)
- NFE2 (nuclear factor, erythroid 2)
- NKTR (natural killer cell triggering receptor)
- NPIPB13 (nuclear pore complex interacting protein family, member B13)
- NPIPB2 (nuclear pore complex interacting protein family member B2)
- NPIPB3 (nuclear pore complex interacting protein family member B3)
- NPIPB4 (nuclear pore complex interacting protein family member B4)
- NPIPB5 (nuclear pore complex interacting protein family member B5)
- NPIPB6 (nuclear pore complex interacting protein family member B6)
- NPIPB8 (nuclear pore complex interacting protein family member B8)
- NPIPB9 (nuclear pore complex interacting protein family member B9)
- NUTM2G (NUT family member 2G)
- OGT (O-linked N-acetylglucosamine (GlcNAc) transferase)
- PEAK3 (PEAK family member 3)
- PHIP (PHIP subunit of CUL4-Ring ligase complex)
- POLG2 (DNA polymerase gamma 2, accessory subunit)
- POU2F1 (POU class 2 homeobox 1)
- PRAM1 (PML-RARA regulated adaptor molecule 1)
- PRSS57 (serine protease 57)
- RAB44 (RAB44, member RAS oncogene family)
- RASGRP4 (RAS guanyl releasing protein 4)
- RBM25 (RNA binding motif protein 25)
- RBM26 (RNA binding motif protein 26)
- RBM33 (RNA binding motif protein 33)
- RGL4 (ral guanine nucleotide dissociation stimulator like 4)
- RGS18 (regulator of G protein signaling 18)
- RNF24 (ring finger protein 24)
- RPA4 (replication protein A4)
- RREB1 (ras responsive element binding protein 1)
- RSKR (ribosomal protein S6 kinase related)
- S100Z (S100 calcium binding protein Z)
- SIRPB2 (signal regulatory protein beta 2)
- SPDYE1 (speedy/RINGO cell cycle regulator family member E1)
- SPDYE16 (speedy/RINGO cell cycle regulator family member E16)
- SPDYE2 (speedy/RINGO cell cycle regulator family member E2)
- SPDYE21 (speedy/RINGO cell cycle regulator family member E21)
- SPDYE2B (speedy/RINGO cell cycle regulator family member E2B)
- SPDYE5 (speedy/RINGO cell cycle regulator family member E5)
- SPDYE6 (speedy/RINGO cell cycle regulator family member E6)
- SPDYE8 (speedy/RINGO cell cycle regulator family member E8)
- SPDYE9 (speedy/RINGO cell cycle regulator family member E9)
- SPN (sialophorin)
- SRRM2 (serine/arginine repetitive matrix 2)
- TEC (tec protein tyrosine kinase)
- TEX52 (testis expressed 52)
- TSPAN32 (tetraspanin 32)
- TSSK3 (testis specific serine kinase 3)
- TSSK4 (testis specific serine kinase 4)
- ZNF169 (zinc finger protein 169)
- ZNF207 (zinc finger protein 207)
- ZNF70 (zinc finger protein 70)
- ZNF8 (zinc finger protein 8)
- ZNF808 (zinc finger protein 808)
- ZNF852 (zinc finger protein 852)

Gene list: HM13-IT1
